Organism: Mus musculus
Source: Gene Ontology annotations
Aspect: biological process
Evidence codes: IEA electronic annotation; ISO sequence orthology

Genes annotated directly (1):
- Ep300 (E1A binding protein p300): involved in, IEA; ISO

Further genes annotated to more specific terms (2):
- Jmjd6 (jumonji domain containing 6)
- Vps35 (VPS35 retromer complex component)

GO term: negative regulation of protein oligomerization
Any process that stops, prevents, or reduces the frequency, rate or extent of protein oligomerization.
Identifier: GO:0032460
Synonyms: down regulation of protein oligomerization; down-regulation of protein oligomerization; downregulation of protein oligomerization
Parent terms: is a negative regulation of protein-containing complex assembly; is a regulation of protein oligomerization
Regulates: negatively regulates protein complex oligomerization
Child terms with annotated genes: negative regulation of protein homooligomerization (2)
